NONHSAG009594
Homo sapiens, miEAA, NPInter mature

microRNAs (16):
- hsa-miR-376c-3p
- hsa-miR-200b-5p
- hsa-miR-376a-3p
- hsa-miR-141-3p
- hsa-miR-378c
- hsa-miR-200a-5p
- hsa-miR-378a-5p
- hsa-miR-6504-3p
- hsa-miR-28-3p
- hsa-miR-186-3p
- hsa-miR-376b-3p
- hsa-miR-34c-5p
- hsa-miR-3064-3p
- hsa-miR-151a-3p
- hsa-miR-422a
- hsa-miR-182-3p
